# 1-phosphatidylinositol binding

Organism: Candidozyma auris
Source: Gene Ontology annotations
Aspect: molecular function
Evidence codes: IEA electronic annotation

Binding to a phosphatidylinositol, a glycophospholipid with its sn-glycerol 3-phosphate residue is esterified to the 1-hydroxyl group of 1D-myo-inositol.

Genes annotated directly (2):
- B9J08_004411: enables, IEA
- CJI97_004474: enables, IEA

Identifier: GO:0005545
Parent terms: is a phospholipid binding
